# chemical compound accumulation: increased (phosphatidylcholine 32:2)

Organism: Saccharomyces cerevisiae S288C
Source: Saccharomyces Genome Database phenotype annotations

Genes whose perturbation gives this phenotype (1):
- GPC1 (glycerophosphocholine acyltransferase): null, classical genetics, increase in di-unsaturated phosphatidylcholine species PMID:30514764

Parent terms: is a chemical compound accumulation: increased
